arteriovenous malformations of the brain
Mus musculus, Rat Genome Database disease ontology annotations

A central nervous system benign neoplasm that derives from endothelial cells and that is located in the brain.

Identifier: DOID:0060688
Synonyms: BAVM; Cerebral Arteriovenous Malformation; cerebral arteriovenous malformations; congenital intracranial arteriovenous malformations; intracranial arteriovenous malformation; intracranial arteriovenous malformations
Parent terms: is a central nervous system benign neoplasm; is a arteriovenous malformation; is a intracranial arterial disease; is a Central Nervous System Vascular Malformations
Child terms with annotated genes: CEREBROFACIAL ARTERIOVENOUS METAMERIC SYNDROME (1); Vein of Galen Malformations (1)
Evidence codes: IAGP association of genotype and phenotype; IMP mutant phenotype; ISO sequence orthology

Genes annotated directly (20):
- Acvrl1 (activin A receptor, type II-like 1): IAGP from MouseDO
- Gli2 (GLI-Kruppel family member GLI2): ISO from ClinVar PMID:25741868
- Lemd3 (LEM domain containing 3): ISO from ClinVar PMID:25741868
- Notch4 (notch 4): IAGP from MouseDO; IMP PMID:19546852; ISO from ClinVar PMID:25741868
- Sars1 (seryl-tRNA synthetase 1): ISO from ClinVar PMID:25741868
- Il17rd (interleukin 17 receptor D): ISO from ClinVar PMID:25741868
- Il6 (interleukin 6): ISO from CTD; ISO from OMIM
- Cdh2 (cadherin 2): ISO from ClinVar PMID:25741868
- Flt1 (FMS-like tyrosine kinase 1): ISO PMID:11220380
- Braf (B-Raf proto-oncogene, serine/threonine kinase): ISO from ClinVar PMID:31891627
- Map4k4 (mitogen-activated protein kinase kinase kinase kinase 4): ISO from ClinVar PMID:25741868
- Nlrp3 (NLR family, pyrin domain containing 3): ISO from ClinVar
- Zfyve16 (zinc finger, FYVE domain containing 16): ISO from ClinVar PMID:25741868
- Eng (endoglin): IAGP from MouseDO; IMP PMID:24520391; ISO from ClinVar PMID:15879500 | disease progression, ISO PMID:24876084
- Vegfa (vascular endothelial growth factor A): ISO PMID:16388189
- Kdr (kinase insert domain protein receptor): ISO PMID:11220380
- Pitpnm3 (PITPNM family member 3): ISO from ClinVar PMID:25741868
- Prex2 (phosphatidylinositol-3,4,5-trisphosphate-dependent Rac exchange factor 2): ISO from ClinVar PMID:25741868
- Kras (Kras proto-oncogene, GTPase): IAGP from MouseDO; ISO from CTD; ISO from OMIM; 1 more
- Egfr (epidermal growth factor receptor): ISO from ClinVar PMID:25741868

Further genes annotated to more specific terms (2):
Gna14 Kat6a
